# PROSTATE CANCER

Organism: Homo sapiens
Source: Enrichr library GWAS Catalog 2025
Set type: genes mapped to variants associated with a trait
Resource: https://www.ebi.ac.uk/gwas

Genes (330):
FBXO5, TERT, PAX9, PBXIP1, MBNL1, TOR1A, TSHZ1, ATG4B, SESN1, SLC22A3, NELFE, CDCA7, LARP4B, MYO6, SLC22A1, AFP, COX18, PKD1L3, ACTR1A, ZNF652, TBL1X, B4GALNT2, NUDT10, LAMA5, DXO,
RNF5, WDR11, SKIC2, LRRN2, PRPF6, FGFR2, HTR3B, VPS53, TMPRSS2, YAP1, CKS1B, SPOP, ZMIZ1, KLK2, CYP17A1, KNL1, MYC, SRMS, PPT2, NAA50, FNDC11, PTK6, CFB, FGF10, TET2,
FOXP4, GNL3L, DOCK2, INCENP, POU5F1B, NXN, ANKRD17, ADAR, ABI3, FAM110A, FKBPL, MAD1L1, RRM2, UCKL1, ZBTB7B, GPR143, PPP1R15B, AGER, ANO7, SLC50A1, MOB2, IRS2, RNF43, EGFL8, PSD,
RNLS, ESR2, SP8, SFXN2, RBBP8NL, EFNA1, WBP1L, PEX14, EFNA4, KLF4, INS, TRIM31, GRHL1, TBC1D9, AFG1L, TSBP1, MMP14, KLK3, BIRC3, DTYMK, DCST1, DENND4B, CYP21A2, DDHD1, FGD1,
NOTCH4, HNF1B, AGPAT1, SIDT1, SLC2A4RG, CTDSPL, HLA-DQA1, CHD3, HELZ2, MMP10, PRAC1, NGFR, GOLPH3L, MTG2, USF3, BSN, HLA-DRB5, EIF4B, EHBP1, LENEP, WDPCP, CUEDC2, TNXB, OSBPL2, MYO9B,
HLA-DQB1, STK25, MRM3, GPSM3, ARFRP1, B3GAT1, POU2F2, EBF2, NKX3-1, DHX35, FBRSL1, C4B, ABCB5, HLA-DOA, RFX7, RGS17, LDAH, STMN3, RTEL1, VAMP5, ADGRG1, SPICE1, BCL2L11, HRH3, SP6,
SIX1, TNFRSF6B, BORCS7, SOX9, ERO1A, BOD1, SALL3, BCL2, EFNA3, BOK, BIRC2, KLF5, TNS3, FARP2, KCNN3, TBX5, RASSF3, TTC9, MARCHF8, CTBP2, NOL10, THADA, SUGCT, GLOD4, TLCD3A,
SLC22A2, SLC41A1, DMAC2, MDM4, EMSY, ALB, GPR137C, BTNL2, MTRF1L, TNRC6B, EEF1A2, ACTN1, TPD52L2, CNNM2, TBX1, PRRT1, RNF181, ARL3, ATP6V1A, MSMB, PHOSPHO1, FERMT2, TCF7L2, TNS2, ZBTB38,
IGF2, C2, LMTK2, PHLPP2, C4A, PYGO2, IGF2BP1, BIK, ABHD16B, ATF6B, NLGN3, MLPH, TXNDC16, STYX, AS3MT, ATM, CYS1, CFAP44, TAF1B, IRX4, VAMP8, CDKAL1, TSR2, DNMT3B, HLA-DRA,
KIF13B, CLDN11, WWC3, XAGE3, PBX2, CABLES2, TMEM123, PDLIM5, CEACAM21, CEP57L1, PRKCI, ATP9B, DPM3, GEMIN4, DCST2, SKIL, GATA2, PMVK, BOC, SLC52A3, GMEB2, PPFIBP2, RPS21, TIMM23, DNAJC5,
CDKN1B, ITGB8, HLA-DRB1, CASP8, BLTP3A, SAMD10, DUSP4, COL23A1, ZFP36L1, FLAD1, ARHGAP6, APOLD1, RFX6, GNGT2, HAPLN1, ADNP, ADAM15, PKNOX2, KDM2A, PRPH, MMP27, SHC1, ZNF512B, GNPNAT1, ADRM1,
JAZF1, HAUS6, ATAT1, GPRC6A, PKHD1, HOXB13, MAP2K1, CDYL2, NUDT11, LILRA3, PLEKHA6, KLF11, MBD2, MMP20, TTC28, FOXO3, MMP8, RAD51B, SUN2, ARMC2, PHB1, TH, STC2, PPDPF, HDLBP,
THAP4, PARG, MMP7, GATA5, KRT8, ZBTB46, CCHCR1, PIK3C2B, AFM, GPER1, GGCX, AR, RAD23B, VGLL3, FBXL15, BCAS1, LIME1, SHROOM2, RASSF6, NEDD9, ZGPAT, TMEM17, SUFU, TRIM8, ITGA6,
PSMC6, CHEK2, MECOM, TCF4, MYEOV
